Organism: Mus musculus
Source: miEAA, miRWalk GO mature

microRNAs (3):
mmu-miR-301b-3p mmu-miR-124-3p mmu-miR-136-5p

microRNA set: GO0007130 synaptonemal complex assembly
